PIP2(18:1(9Z)/20:3(5Z,8Z,11Z))
Homo sapiens, Harmonizome dataset HMDB Metabolites of Enzymes

Link: http://www.hmdb.ca/metabolites/HMDB10094
Set type: metabolite
Association: protein-metabolite associations by manual literature curation
Measurement: association by literature curation

Genes (80):
- ACAP1 (ArfGAP with coiled-coil, ankyrin repeat and PH domains 1)
- ASAP1 (ArfGAP with SH3 domain, ankyrin repeat and PH domain 1)
- ATP10A (ATPase phospholipid transporting 10A (putative))
- ATP10B (ATPase phospholipid transporting 10B (putative))
- ATP10D (ATPase phospholipid transporting 10D (putative))
- ATP11A (ATPase phospholipid transporting 11A)
- ATP11B (ATPase phospholipid transporting 11B (putative))
- ATP11C (ATPase phospholipid transporting 11C (ATP11C blood group))
- ATP8A1 (ATPase phospholipid transporting 8A1)
- ATP8A2 (ATPase phospholipid transporting 8A2)
- ATP8B1 (ATPase phospholipid transporting 8B1)
- ATP8B2 (ATPase phospholipid transporting 8B2)
- ATP8B3 (ATPase phospholipid transporting 8B3)
- ATP8B4 (ATPase phospholipid transporting 8B4 (putative))
- ATP9A (ATPase phospholipid transporting 9A)
- CAVIN2 (caveolae associated protein 2)
- INPP5D (inositol polyphosphate-5-phosphatase D)
- INPPL1 (inositol polyphosphate phosphatase like 1)
- PIGA (phosphatidylinositol glycan anchor biosynthesis class A)
- PIGB (phosphatidylinositol glycan anchor biosynthesis class B)
- PIGC (phosphatidylinositol glycan anchor biosynthesis class C)
- PIGF (phosphatidylinositol glycan anchor biosynthesis class F)
- PIGG (phosphatidylinositol glycan anchor biosynthesis class G (EMM blood group))
- PIGH (phosphatidylinositol glycan anchor biosynthesis class H)
- PIGL (phosphatidylinositol glycan anchor biosynthesis class L)
- PIGM (phosphatidylinositol glycan anchor biosynthesis class M)
- PIGN (phosphatidylinositol glycan anchor biosynthesis class N)
- PIGO (phosphatidylinositol glycan anchor biosynthesis class O)
- PIGQ (phosphatidylinositol glycan anchor biosynthesis class Q)
- PIGS (phosphatidylinositol glycan anchor biosynthesis class S)
- PIGT (phosphatidylinositol glycan anchor biosynthesis class T)
- PIGU (phosphatidylinositol glycan anchor biosynthesis class U)
- PIGV (phosphatidylinositol glycan anchor biosynthesis class V)
- PIGW (phosphatidylinositol glycan anchor biosynthesis class W)
- PIGX (phosphatidylinositol glycan anchor biosynthesis class X)
- PIGY (phosphatidylinositol glycan anchor biosynthesis class Y)
- PIGZ (phosphatidylinositol glycan anchor biosynthesis class Z (Gwada blood group))
- PIK3C3 (phosphatidylinositol 3-kinase catalytic subunit type 3)
- PIK3CA (phosphatidylinositol-4,5-bisphosphate 3-kinase catalytic subunit alpha)
- PIK3CB (phosphatidylinositol-4,5-bisphosphate 3-kinase catalytic subunit beta)
- PIK3CD (phosphatidylinositol-4,5-bisphosphate 3-kinase catalytic subunit delta)
- PIK3CG (phosphatidylinositol-4,5-bisphosphate 3-kinase catalytic subunit gamma)
- PIP4P1 (phosphatidylinositol-4,5-bisphosphate 4-phosphatase 1)
- PIP4P2 (phosphatidylinositol-4,5-bisphosphate 4-phosphatase 2)
- PISD (phosphatidylserine decarboxylase)
- PITPNA (phosphatidylinositol transfer protein alpha)
- PITPNB (phosphatidylinositol transfer protein beta)
- PITPNC1 (phosphatidylinositol transfer protein cytoplasmic 1)
- PITPNM1 (phosphatidylinositol transfer protein membrane associated 1)
- PITPNM2 (phosphatidylinositol transfer protein membrane associated 2)
- PITPNM3 (PITPNM family member 3)
- PLA1A (phospholipase A1 member A)
- PLCB1 (phospholipase C beta 1)
- PLCB2 (phospholipase C beta 2)
- PLCB3 (phospholipase C beta 3)
- PLCB4 (phospholipase C beta 4)
- PLCD1 (phospholipase C delta 1)
- PLCD3 (phospholipase C delta 3)
- PLCD4 (phospholipase C delta 4)
- PLCE1 (phospholipase C epsilon 1)
- PLCG1 (phospholipase C gamma 1)
- PLCG2 (phospholipase C gamma 2)
- PLCH1 (phospholipase C eta 1)
- PLCH2 (phospholipase C eta 2)
- PLCXD1 (phosphatidylinositol specific phospholipase C X domain containing 1)
- PLCXD2 (phosphatidylinositol specific phospholipase C X domain containing 2)
- PLCXD3 (phosphatidylinositol specific phospholipase C X domain containing 3)
- PLCZ1 (phospholipase C zeta 1)
- PLEKHA8 (pleckstrin homology domain containing A8)
- PLSCR1 (phospholipid scramblase 1)
- PLSCR2 (phospholipid scramblase 2)
- PLSCR3 (phospholipid scramblase 3)
- PLSCR4 (phospholipid scramblase 4)
- PLSCR5 (phospholipid scramblase family member 5)
- PLTP (phospholipid transfer protein)
- PREX1 (phosphatidylinositol-3,4,5-trisphosphate dependent Rac exchange factor 1)
- PTDSS1 (phosphatidylserine synthase 1)
- PTDSS2 (phosphatidylserine synthase 2)
- PTEN (phosphatase and tensin homolog)
- TPTE2 (transmembrane phosphoinositide 3-phosphatase and tensin homolog 2)
